# PMC4531811-13059 2015 717 MOESM3 ESM.xlsx-SUMO2 co-occurrences-Supplementary Table 2 Co-occurrence Of K562-TFs With SUMO2 Peaks Control And HS MAP3K14

Organism: Homo sapiens
Source: Enrichr library Rummagene kinases
Set type: gene sets mined from supplementary tables of open-access papers
Resource: https://rummagene.com/

Genes (98):
ARID3A, ATF1, ATF3, BACH1, BCL3, BCLAF1, BDP1, BHLHE40, BRF1, BRF2, CBX3, CCNT2, CEBPB, CHD1, CHD2, CTCF, CTCFL, E2F4, E2F6, EGR1, ELF1, ELK1, EP300, ETS1, EZH2,
FOS, FOSL1, GABPA, GATA1, GATA2, GTF2B, GTF2F1, GTF3C2, HDAC1, HDAC2, HDAC6, HDAC8, HMGN3, IRF1, JUN, JUNB, JUND, KDM5B, MAFF, MAFK, MAX, MAZ, MEF2A, MXI1, NELFE,
NFE2, NFYA, NFYB, NR2C2, NR2F2, NRF1, PHF8, PML, POLR2A, POLR3A, POLR3G, RAD21, RBBP5, RCOR1, REST, RFX5, SAP30, SETDB1, SIRT6, SIX5, SMARCA4, SMARCB1, SMC3, SP1, SP2,
SPI1, SRF, STAT1, STAT2, STAT5A, TAF1, TAF1L, TAF7, TAL1, TBL1XR1, TBP, TEAD4, THAP1, TRIM28, UBTF, USF1, USF2, YY1, ZBTB33, ZBTB7A, ZNF143, ZNF263, ZNF274

Study: PMC4531811
